Compound: Macrocyclon
Species: Homo sapiens
Database: DSigDB
Evidence: text mining of abstracts

Genes named with it (2):
- LPL (lipoprotein lipase): PMID 24669989, 20938890, 23169785, 22431070, 23665798, 22779185
- PHETA1 (PH domain containing endocytic trafficking adaptor 1): PMID 21947703, 21947703, 22461026, 22431070, 23001493
